Alveolar Epithelial Cell Autophagy in COPD
Homo sapiens, Enrichr library Elsevier Pathway Collection

Set type: genes taking part in a curated pathway
Resource: http://www.transgene.ru/disease-pathways/

Genes (24):
ATG5, FAS, ATF4, MAP1LC3B, ATG7, ATG12, ATF6, EIF2S1, HMOX1, BCL2L1, EIF2AK3, E2F4, PIK3C3, DDIT3, ATG14, HMGB1, ATG4B, EGR1, BCL2, NFE2L2, FOXO1, XBP1, BECN1, DAPK1
